negative regulation of muscle cell apoptotic process
Homo sapiens, miEAA, miRPathDB GO Biological process mature

microRNAs (6):
- hsa-miR-6881-5p
- hsa-miR-126-3p
- hsa-miR-26a-5p
- hsa-miR-200b-3p
- hsa-miR-29a-3p
- hsa-miR-34a-5p
